Porencephaly-microcephaly-bilateral congenital cataract syndrome
Homo sapiens, Orphanet rare diseases and associated genes

A rare, genetic, central nervous system malformation syndrome characterized by bilateral congenital cataracts and severe hemorrhagic destruction of the brain parenchyma with associated massive cystic degeneration, enlarged ventricles and subependymal calcification. Patients typically present generalized spasticity, increased deep tendon reflexes and seizures. Hepatomegaly and renal anomalies have also been reported.

Identifier: ORPHA:306547
Parent terms: is a Other syndrome with a central nervous system malformation as a major feature; is a Genetic syndrome with a central nervous system malformation as a major feature

Associated genes (1):
- JAM3 (junctional adhesion molecule 3): disease-causing germline mutation(s), PMID:21109224
